heparosan-N-sulfate-glucuronate 5-epimerase activity
Gallus gallus, Gene Ontology annotations

Catalysis of the reaction: (heparosan-N-sulfate)(n) = (heparan-N-sulfate)(n). Converts D-glucosyluronate residues to L-iduronate residues.

Identifier: GO:0047464
Synonyms: heparosan-N-sulphate-glucuronate 5-epimerase activity
Parent terms: is a racemase and epimerase activity, acting on carbohydrates and derivatives
Aspect: molecular function
Evidence codes: IBA biological aspect of ancestor; IEA electronic annotation

Genes annotated directly (1):
- GLCE (glucuronic acid epimerase): enables, IEA; IBA
